Meox1 (mesenchyme homeobox 1)
Mus musculus, TFLink, small- and large-scale evidence

Targets (4):
- Nkx3-2 (NK3 homeobox 2)
- Tbx18 (T-box18)
- Uncx (UNC homeobox)
- Pax3 (paired box 3)
